Set: MIR7-3HG
Species: Homo sapiens
Database: Enrichr library lncHUB lncRNA Co-Expression
Set type: genes whose expression correlates most with the named gene across public RNA-seq samples
Resource: https://amp.pharm.mssm.edu/lnchub/

Genes (100):
- UNC80 (unc-80 subunit of NALCN channel complex)
- MARCHF4 (membrane associated ring-CH-type finger 4)
- RUNDC3A (RUN domain containing 3A)
- TMEM130 (transmembrane protein 130)
- SYP (synaptophysin)
- CYB561 (cytochrome b561)
- SCG5 (secretogranin V)
- TMEM63C (transmembrane protein 63C)
- INA (internexin neuronal intermediate filament protein alpha)
- AKAIN1 (A-kinase anchor inhibitor 1)
- DRD2 (dopamine receptor D2)
- P4HTM (prolyl 4-hydroxylase, transmembrane)
- RAB3C (RAB3C, member RAS oncogene family)
- TSTD2 (thiosulfate sulfurtransferase like domain containing 2)
- CCDC181 (coiled-coil domain containing 181)
- GPRASP1 (G protein-coupled receptor associated sorting protein 1)
- CHGA (chromogranin A)
- DUSP26 (dual specificity phosphatase 26)
- BSCL2 (BSCL2 lipid droplet biogenesis associated, seipin)
- PTPRN (protein tyrosine phosphatase receptor type N)
- DMRTC1B (DMRT like family C1B)
- PTPRN2 (protein tyrosine phosphatase receptor type N2)
- NYAP1 (neuronal tyrosine phosphorylated phosphoinositide-3-kinase adaptor 1)
- PHOX2A (paired like homeobox 2A)
- INSRR (insulin receptor related receptor)
- TERF2IP (TERF2 interacting protein)
- SHF (Src homology 2 domain containing F)
- GCH1 (GTP cyclohydrolase 1)
- SLC22A17 (solute carrier family 22 member 17)
- APLP1 (amyloid beta precursor like protein 1)
- BEGAIN (brain enriched guanylate kinase associated)
- CHRNA3 (cholinergic receptor nicotinic alpha 3 subunit)
- MARCHF11 (membrane associated ring-CH-type finger 11)
- ATP1A3 (ATPase Na+/K+ transporting subunit alpha 3)
- CDK5R2 (cyclin dependent kinase 5 regulatory subunit 2)
- SCG2 (secretogranin II)
- TTC8 (tetratricopeptide repeat domain 8)
- TMOD1 (tropomodulin 1)
- DYNC1I1 (dynein cytoplasmic 1 intermediate chain 1)
- TMEM179 (transmembrane protein 179)
- ABCC8 (ATP binding cassette subfamily C member 8)
- CHRNB2 (cholinergic receptor nicotinic beta 2 subunit)
- TCEAL6 (transcription elongation factor A like 6)
- ISL1 (ISL LIM homeobox 1)
- MAPRE3 (microtubule associated protein RP/EB family member 3)
- CELF4 (CUGBP Elav-like family member 4)
- JAKMIP1 (janus kinase and microtubule interacting protein 1)
- MAB21L1 (mab-21 like 1)
- PLCXD3 (phosphatidylinositol specific phospholipase C X domain containing 3)
- CAMK2B (calcium/calmodulin dependent protein kinase II beta)
- SVOP (SV2 related protein)
- BAIAP3 (BAI1 associated protein 3)
- MAP6 (microtubule associated protein 6)
- EEF1A2 (eukaryotic translation elongation factor 1 alpha 2)
- CAMK2N2 (calcium/calmodulin dependent protein kinase II inhibitor 2)
- NAP1L5 (nucleosome assembly protein 1 like 5)
- TCEAL7 (transcription elongation factor A like 7)
- PHOX2B (paired like homeobox 2B)
- SEZ6L2 (seizure related 6 homolog like 2)
- CPLX2 (complexin 2)
- SPOCK3 (SPARC (osteonectin), cwcv and kazal like domains proteoglycan 3)
- PAK3 (p21 (RAC1) activated kinase 3)
- CHGB (chromogranin B)
- CALY (calcyon neuron specific vesicular protein)
- CRYBA2 (crystallin beta A2)
- TPBGL (trophoblast glycoprotein like)
- RIPPLY2 (ripply transcriptional repressor 2)
- GNG4 (G protein subunit gamma 4)
- NLRP1 (NLR family pyrin domain containing 1)
- HAND2 (heart and neural crest derivatives expressed 2)
- SYT4 (synaptotagmin 4)
- CFC1B (cryptic, EGF-CFC family member 1B)
- OPRM1 (opioid receptor mu 1)
- FBLL1 (fibrillarin like rRNA 2'-O-methyltransferase 1)
- INSM1 (INSM transcriptional repressor 1)
- SLC8A2 (solute carrier family 8 member A2)
- VWA5B2 (von Willebrand factor A domain containing 5B2)
- KCNK16 (potassium two pore domain channel subfamily K member 16)
- DMRTC1 (DMRT like family C1)
- RIMBP2 (RIMS binding protein 2)
- HNRNPUL2-BSCL2 (HNRNPUL2-BSCL2 readthrough (NMD candidate))
- HTATSF1 (HIV-1 Tat specific factor 1)
- TAGLN3 (transgelin 3)
- ZNF540 (zinc finger protein 540)
- ST8SIA3 (ST8 alpha-N-acetyl-neuraminide alpha-2,8-sialyltransferase 3)
- GJD2 (gap junction protein delta 2)
- NEURL1 (neuralized E3 ubiquitin protein ligase 1)
- CELF3 (CUGBP Elav-like family member 3)
- SCN3B (sodium voltage-gated channel beta subunit 3)
- DBH (dopamine beta-hydroxylase)
- SYT5 (synaptotagmin 5)
- TH (tyrosine hydroxylase)
- CFC1 (cryptic, EGF-CFC family member 1)
- CELF6 (CUGBP Elav-like family member 6)
- DISP2 (dispatched RND transporter family member 2)
- MRAP2 (melanocortin 2 receptor accessory protein 2)
- STMN2 (stathmin 2)
- PCSK1N (proprotein convertase subtilisin/kexin type 1 inhibitor)
- BEX1 (brain expressed X-linked 1)
- DGKK (diacylglycerol kinase kappa)
